Set: PMC7473590-ppat.1008778.s009.xlsx-Supp Table S2 - DE DM IRGs-DE - IRGs DMPK
Species: Homo sapiens
Database: Enrichr library Rummagene kinases
Study: PMC7473590
Set type: gene sets mined from supplementary tables of open-access papers
Resource: https://rummagene.com/

Genes (519):
PTPRT, GZMA, CTF1, DCN, PDPN, RBP4, CLCA2, ASS1, ADM, SEMA6A, CIDEC, PSG8, LYVE1, BEX1, PRUNE2, PTGS2, KIR2DS3, ELANE, ILDR2, FPR1, AMIGO1, ULBP3, AFAP1L2, WNK2, CEACAM6,
NKG7, APOA1, CRYAB, HLA-DOA, IGLL5, SCRN1, PGM5, TAFA2, PTGER3, KIR2DL2, MSX1, GAD1, RAB26, PROK2, RIPK3, FCGR3A, CES1, KNG1, KLRC1, AMOT, TIMP4, GAP43, CACNA1G, BMP8B, TSLP,
NTSR1, ALPL, FFAR2, RSPH9, AMH, CGREF1, SIGLEC14, MT2A, GJB6, BNIP3, FOXL2, NEUROD1, HLA-DQB1, PSG6, PF4, CRIP3, PERP, POU4F1, MKX, CTSF, IRAK3, PTAFR, ARC, PROC, SCN2A,
CEACAM7, HAPLN2, BMPR1B, GRIK2, MFAP4, APOC3, BMP8A, ATF5, KIR2DL1, PSG3, CES1P1, SHF, ULBP1, MAEL, TREML2, DPP4, MMRN1, MMP3, IL17RD, COL7A1, SDK1, C8A, MSX2, LSAMP, DCHS2,
SPIB, CEACAM5, PTPN13, CIITA, LEFTY1, DRD2, PTPN22, CERK, BDNF, CITED1, CEBPE, RAG1, PCSK1, TUB, BDKRB2, CDKN2A, AMPH, POPDC1, MYBPC1, COL3A1, HLA-DQB2, ITIH1, KIR3DL2, KIR2DL5A, DGKI,
IGF1, CALCA, CLDN6, CCK, DRD1, PSG9, GZMH, CTSC, ATOH1, IL11, PCDHB3, FGB, NKX2-5, ATP2C1, C1QTNF1, CD3D, KCNH8, TOX, MT1X, IGFALS, DEFB1, PTPRN, NLGN4Y, DEFA5, MAP2K6,
PSG7, ABCC4, CYTL1, C8G, CD300E, F7, CDHR2, SLIT3, HRH1, KCNIP3, APOH, SLC13A3, ORM1, PEG3, SEMA3D, KRT20, MTSS1, NFE2, GP1BB, GAS2, PRKCG, HLA-DRB1, TNR, BDKRB1, CNTNAP3C,
SACS, SNCA, APOB, P2RY2, SMAD9, NRCAM, GCGR, RAB3B, BIRC3, SFTPD, ACHE, NDRG1, APOC1, BAX, KLRC4-KLRK1, SELE, FOXD3, HOXA5, TLX1, CNR2, EDN3, EPHA7, WWTR1, REG3G, CTSG,
SOX2, ATP2A1, CASQ1, FKBP10, ITGAD, SNPH, KIR3DS1, MASP1, STEAP4, HCAR3, TP73, PDGFRL, CBFA2T3, THEMIS, CXCR6, CADPS, SRPX, THBD, NOL3, VNN1, COLEC12, AQP9, SST, AMELY, GNAO1,
COL24A1, AMELX, IL17C, TAC1, TNS4, LY6D, ITGA7, CDKN1C, PRLR, THRA, PCDHB2, HAPLN4, SOCS1, IGLL1, CMTM2, DSG4, CSF2, KIR2DS2, GZMM, PKN3, CRNN, HLA-DRB4, GHR, CD38, PRKCQ,
HABP2, SPP1, SIRPB1, C1QTNF9, CXCL9, DST, C1QB, ALDH1A2, SIRPG, KIR2DL3, CMA1, CD2, NKX3-2, CCNE1, KLRC4, PF4V1, IRAK2, DOCK3, S100A9, DSG1, CD3G, OASL, HBA1, SCG2, NRXN1,
MUC4, UNC13C, KIR2DS1, CX3CL1, SFRP1, NCAM1, ROBO2, WNK4, PRF1, FCER2, RAB3C, IGFBP2, IL1B, INHA, HLA-DRB3, ARHGEF4, DUSP5, MS4A1, RIMS4, PEG10, FAIM, TBX1, MLXIPL, OXT, PTGR1,
CHRNB2, CNTNAP3, HOXA13, TRIM72, CD8B2, XYLT1, IFNG, HOXA10, GREM2, HGF, CNTN2, AMBP, TWIST2, FCN2, ULBP2, SATB1, ORM2, TKTL1, CDHR5, CARD14, LAG3, PAX4, SERPINB2, DSG3, HES5,
PCDHB6, GZMB, IDO1, DNER, NKD2, ERN2, SDK2, FCN1, CIB2, SLC13A2, TNXB, OSM, BEX2, C1QTNF3, HLA-DRB5, C1QTNF2, SYT7, KIR2DL4, BAALC, PDIA2, NUAK2, ANGPTL4, CLDN2, DNM1, SELP,
CNTN3, PCLO, AIPL1, NPNT, LTK, TNC, IFNE, FAS, C1QA, SLC11A1, AQP3, JAKMIP1, IRS2, RET, ITGAE, CD177, NLGN4X, SLURP1, TREM1, LGI3, HAPLN3, AQP2, PRODH, PSG4, ABLIM3,
ALDH1A1, FLRT2, CEACAM1, CD8A, SCARA5, FOXD1, FREM1, PPARA, CACNB4, ANK1, GAL, FGA, CRP, WNT5A, PSG1, SFRP2, IL6, FNDC4, PKP1, DUOX1, HOXA7, B3GALNT1, PPP1R1A, IGSF1, KLRK1,
CFTR, SYT1, KIR2DL5B, TPBG, KEL, CCR5, PRPH2, FOXJ1, SCIN, KIR3DP1, CTNND2, PPIC, CFD, CR2, BST2, PEX11A, KIR2DP1, CAV1, CSRNP3, ADRA2A, TCL1A, LY6K, SOX7, OPCML, CTSW,
COL12A1, GLI3, APLP1, APOE, KIRREL2, NEFL, PTPRU, ITGA5, GAPT, FKBP1B, EVA1A, IER3, FGG, RAB34, CLSTN2, JAK2, COL20A1, BMP7, ARHGDIG, KIR2DS5, NKX2-2, LAP3, CRTAM, S100A7P3, EREG,
TNXA, S100A7, GRIN2A, PRKAA2, EYA1, CALY, CCR3, HCAR2, ANGPTL1, DHRS2, C1QTNF9B, NOX1, KIR3DL1, SIGLEC5, WARS1, CDHR1, FAT4, CD8B, RFX6, TMEM229A, S100A7A, PLA2R1, NRN1, FCGR3B, FCAMR,
GBP5, GNE, LRRC17, CPXM1, HBA2, FCRL6, CLDN3, CD109, KIR2DS4, EFS, ALDOB, ERBB2, B4GALNT2, MAL, FAM3D, TNN, CNTNAP3B, UBD, KIR3DL3, TBX21, L1CAM, FEZ1, SLA2, AHNAK2, CDSN,
S100A8, SNAP25, LRP4, NRAP, ALB, JAG2, CCL7, WNT5B, DUOX2, NOG, F2, REG3A, EPHA3, CNR1, BMP3, FAM3B, CCL5, WNT4, CTNNA3
